# GATOR1 complex

Organism: Canis lupus familiaris
Source: Gene Ontology annotations
Aspect: cellular component
Evidence codes: IBA biological aspect of ancestor; IEA electronic annotation

A GTPase-activating protein (GAP) complex that regulates TORC1 signaling by interacting with the Rag GTPase. In human, the GATOR1 complex consists of DEPDC5, NPRL2, and NPRL3. In S. cerevisiae, this complex is referred to as SEACIT and contains the Iml1p, Npr2p, and Npr3p proteins.

Genes annotated directly (5):
- NPRL2 (NPR2 like, GATOR1 complex subunit): part of, IBA; IEA
- SZT2 (SZT2 subunit of KICSTOR complex): colocalizes with, IEA
- DEPDC5 (DEP domain containing 5, GATOR1 subcomplex subunit): part of, IBA; IEA
- NPRL3 (NPR3 like, GATOR1 complex subunit): part of, IEA
- RRAGA (Ras related GTP binding A): colocalizes with, IEA

Identifier: GO:1990130
Synonyms: IML1 complex; SEACIT complex
Parent terms: is a protein-containing complex; part of Seh1-associated complex
